Organism: Danio rerio
Source: Gene Ontology annotations
Aspect: biological process
Evidence codes: IBA biological aspect of ancestor; IMP mutant phenotype

Genes annotated directly (1):
- fyna (FYN proto-oncogene, Src family tyrosine kinase a): acts upstream of or within, IMP PMID:16112104

Genes annotated directly: involved in, IBA (10):
trpc4b, trpc3, cav1, tmem64, atp2b3a, trpc5a, tmem178a, trpc2a, trpc6b, asph

Further genes annotated to more specific terms (2):
kcnh1b, sv2bb

GO term: regulation of cytosolic calcium ion concentration
Any process involved in the maintenance of an internal steady state of calcium ions within the cytosol of a cell or between the cytosol and its surroundings.
Identifier: GO:0051480
Synonyms: calcium ion homeostasis in cytosol; cytosolic calcium ion concentration regulation; regulation of calcium ion concentration in cytosol
Parent terms: is a intracellular calcium ion homeostasis
Child terms with annotated genes: regulation of presynaptic cytosolic calcium ion concentration (2)
